ribonuclease P RNA binding
Sus scrofa, Gene Ontology annotations

Binding to RNA subunit of ribonuclease P.

Identifier: GO:0033204
Synonyms: RNase P RNA binding
Parent terms: is a RNA binding
Aspect: molecular function
Evidence codes: IBA biological aspect of ancestor; IEA electronic annotation

Genes annotated directly (3):
- RPP38 (ribonuclease P/MRP subunit p38): enables, IBA; IEA
- POP5 (POP5 homolog, ribonuclease P/MRP subunit): enables, IEA; IBA
- POP4 (POP4 homolog, ribonuclease P/MRP subunit): enables, IEA; IBA

Genes annotated directly: enables, IEA (5):
POP7, RPP30, RPP25, POP1, RPP21
